# Dock3

Organism: Mus musculus
Source: miEAA, NPInter mature

microRNAs (6):
- mmu-miR-1197-3p
- mmu-miR-1942
- mmu-miR-201-5p
- mmu-miR-216b-5p
- mmu-miR-331-3p
- mmu-miR-362-3p
